# peptidase activator activity involved in apoptotic process

Organism: Rattus norvegicus
Source: Gene Ontology annotations
Aspect: molecular function
Evidence codes: IEA electronic annotation; ISO sequence orthology

Binds to and increases the activity of a peptidase that is involved in the apoptotic process.

Genes annotated directly (2):
- Ctsc (cathepsin C): enables, IEA; ISO
- Ctsh (cathepsin H): enables, IEA; ISO

Further genes annotated to more specific terms (6):
- Atp2a3 (ATPase sarcoplasmic/endoplasmic reticulum Ca2+ transporting 3)
- Casp8ap2 (caspase 8 associated protein 2)
- Ngf (nerve growth factor)
- Apaf1 (apoptotic peptidase activating factor 1)
- Casp8 (caspase 8)
- Nkx3-1 (NK3 homeobox 1)

Identifier: GO:0016505
Parent terms: is a peptidase activator activity
Child terms with annotated genes: cysteine-type endopeptidase activator activity involved in apoptotic process (7)
